proximal spinal muscular atrophy
Homo sapiens, GenCC gene-disease validity submissions

Identifier: MONDO:0019079

Genes (1):
- SMN1 (survival of motor neuron 1, telomeric): definitive (autosomal recessive, Natera)
